Organism: Rattus norvegicus
Source: Rat Genome Database disease ontology annotations
Evidence codes: ISO sequence orthology

Genes annotated directly (8):
- Fas (Fas cell surface death receptor): ISO PMID:9182923
- Fbn1 (fibrillin 1): ISO PMID:10395706
- Ifng (interferon gamma): ISO PMID:19684145
- RT1-Db1 (RT1 class II, locus Db1): ISO PMID:12559632
- Snrpb (small nuclear ribonucleoprotein polypeptides B and B1): ISO PMID:2968364
- Snrpc (small nuclear ribonucleoprotein polypeptide C): ISO PMID:10555891
- Tlr3 (toll-like receptor 3): ISO PMID:16453294
- Tnf (tumor necrosis factor): ISO PMID:19684145

Disease: mixed connective tissue disease
A collagen disease that is considered an overlap of three diseases, systemic lupus erythematosus, scleroderma, and polymyositis with very high titers of circulating antinuclear antibody to a ribonucleoprotein antigen.
Identifier: DOID:3492
Synonyms: connective tissue disease overlap syndrome; MCTD; mixed collagen vascular disease; Sharp Syndrome
Parent terms: is a autoimmune disease of musculoskeletal system; is a syndrome; is a primary immunodeficiency disease; is a collagen disease
